GO term: negative regulation of T cell proliferation
Species: Xenopus laevis
Database: Gene Ontology annotations
Description: Any process that stops, prevents or reduces the rate or extent of T cell proliferation.
Identifier: GO:0042130
Synonyms: down regulation of T cell proliferation; down-regulation of T cell proliferation; downregulation of T cell proliferation; negative regulation of T lymphocyte proliferation; negative regulation of T-cell proliferation; negative regulation of T-lymphocyte proliferation
Parent terms: is a regulation of T cell proliferation; is a negative regulation of lymphocyte proliferation; is a negative regulation of T cell activation
Regulates: negatively regulates T cell proliferation
Aspect: biological process
Evidence codes: IEA electronic annotation

Genes annotated directly (1):
- vsig4.L (V-set and immunoglobulin domain containing 4 L homeolog): acts upstream of or within, IEA
